HOXA1 (homeobox A1)
Homo sapiens, ChEA3 tissue library, breast

Content: genes co-expressed with the factor in samples of this tissue

Co-expressed genes (300):
NDFIP2, SERPINB5, TP63, SLC16A1, GPR87, BNC1, PERP, KLF5, RNASE7, GJB5, CD109, SERPINB8, SLC6A15, SOX15, COL4A6, KRT6A, CDH3, SLC2A9, C1orf74, ZBED2, ADGRF4, COL17A1, RAET1G, FLRT3, LUZP1,
DSC3, TSLP, PPP1R14C, THSD1, ANXA8, KRT5, PNLIPRP3, MPZL2, LPCAT2, LAMB3, FAT2, FERMT1, CPA4, EXT2, DUSP7, RTTN, IRF6, HAS3, DSG3, TGFA, NLRP3P1, HSPA4L, PLA2G4A, IL20RB, EOGT,
EFNB1, ATP1B3, ANXA8L1, LAMC2, LPAR3, P3H2, LIMA1, ELOVL4, CDH13, MSMO1, RAB38, NSG1, KRT17, SERPINB13, AREG, C1orf116, HTR7, CSTA, MOB3B, NIPAL1, CARD18, MICAL2, NIPAL4, HEPHL1, EFNB2,
DCBLD1, HNRNPA1P33, CLCA2, TRIM29, F3, IL1RAP, ATP10D, NECTIN1, C22orf23, ITGA6, LAMA3, MMP28, ITGB4, CALML3, KRT75, TNS4, SPINK6, SLC6A11, CTSC, CERS3, TENM2, TM7SF3, MICALL1, EXOC6B, CTSV,
IGFL3, TMBIM1, ARHGEF4, TMEM117, KCTD11, CCNA1, SDC1, HMGCR, SLC35F3, TLCD3A, GALNT18, DSE, GSTP1, HES2, NETO2, KRT16, RAB7B, GOPC, FOLR3, JAG1, GJB2, PKP2, PGLYRP3, KDSR, PRNP,
PHLDB2, DUOX1, LGALS7, IVL, PTGFRN, ADTRP, ADGRA3, SCPEP1, TNFRSF10D, FABP5, CDHR1, PLEK2, PTPRZ1, RASSF6, RNF145, SLC39A10, B3GNT5, GNAI1, SFN, LRAT, KRT6B, GNA15, CCDC8, ARRDC4, ARSI,
ENTPD7, MET, FRRS1, RNF217, GM2A, NRG1, CLCA4, ITGB6, KRT6C, EPGN, RGS20, GLS, PKP1, AMOTL1, PORCN, FMNL2, LAD1, CYP39A1, CWH43, VPS4B, GALNT2, MYO1E, CLSTN1, SLC22A15, MCC,
RRAS2, MMP10, SH2D5, RIPK4, TMEM154, ENTPD3, CAST, CAMSAP2, SLC9B2, SLC31A2, DKK3, FAT1, STK17A, KCTD1, SLC49A4, IFNWP19, CHST3, LIPK, TLL1, BICD2, CD59, KRT14, SLC20A1, TES, NCS1,
PTPN13, AVPI1, NUDT11, TIGAR, TINAGL1, SLC2A1, AJUBA, LIPG, KRT16P2, SPRR1B, TPST1, DGKA, GJB4, AMIGO2, PTHLH, PI4K2A, BMP1, PARD6G, TMEM237, NEFM, TSLIG3A, SLC35D1, IFNE, ELL2, VSNL1,
UCN2, PYGL, LIMK2, ARPC2, STIM2, ADAM21, TNFRSF10A, SOWAHC, SIRPA, UBA6, CNTN3, LIG4, MARVELD1, CLIP4, CASP1, SNAI2, FN1, ITGA3, IRX4, ARSJ, ADH5, MRGPRX4, FASTKD1, RCBTB1, TRNP1,
COL7A1, GALNT3, ATP2C1, TUBA4A, GLIPR1, IGF2BP2, RASSF9, CAPNS2, MYL7, IFNK, FZD6, DEPDC7, TUSC3, TMX3, ITGAV, FGF11, XPR1, TUBB6, RASSF10, AHNAK2, MEAK7, BPGM, SLC30A1, CBR1, SLC18B1,
ASPHD2, DIPK1A, FABP5P7, SLC7A1, PRRG1, BBS7, PLCH2, COL4A5, RPSAP41, PITPNM3, ANXA3, GJB3, CAV1, DZIP1, UBLCP1, FSCN1, PLS3, KANK4, WASF1, CNTN1, LAMA1, WNT7A, GPR153, IFFO2, DUOXA1
